PRKCE (protein kinase C epsilon)
Homo sapiens, KEA3, PhosD.All library

Content: substrates predicted by PhosD

Predicted substrates (471):
ABL1, ABL2, ACTN1, ACTN4, ACVR1, ADAM17, ADAP1, AFAP1, AKT1, ALK, ALS2, ANK1, ANKFY1, ANKS1B, ANOS1, AP1G1, AP1G2, APC, APPL1, APPL2, ARF1, ARF4, ARF6, ARRB2, ATF1,
ATF2, ATF3, ATF4, ATF6, ATF7IP, ATM, ATR, AURKA, BACH1, BAG3, BATF, BATF3, BBS1, BCAR3, BCL3, BLK, BMX, BRAF, BSG, BTK, BTRC, CALU, CAMK2A, CAPN1, CAPNS1,
CASK, CBL, CBLC, CD4, CD47, CDC20, CDC40, CDC42, CDK2, CDK9, CDKN2A, CEBPA, CEBPB, CEBPG, CEP120, CHUK, CLTC, CMTM5, CNN1, CNTN2, COPB1, COPB2, COPG1, CORO1A, CREB1,
CREB5, CREM, CRK, CRKL, CSF2RA, CSF2RB, CSK, CSNK1A1, CSNK1D, CSNK1E, CSNK2A1, CSNK2A2, CTNNB1, CTNND1, DAG1, DAPK3, DAXX, DDIT3, DIAPH1, DIRAS3, DST, DYRK1A, EEA1, EED, EEF2,
EEF2K, EGFR, EIF2AK2, EIF2AK3, ELP2, ENC1, EPHA2, EPHA3, EPHA5, EPS15, EPS8, ERBB2, ERBB3, ERBB4, EZR, FBXW11, FER, FES, FGFR1, FGFR2, FGFR3, FGFR4, FGR, FLNA, FLNB,
FLT1, FLT4, FN1, FOS, FOSL1, FRMD5, FRS2, FYN, GAB1, GAB2, GABRG2, GAD1, GAD2, GHR, GJA1, GJA3, GJA5, GJB1, GLI2, GLS, GNA12, GNA13, GNB1, GNB2, GNB4,
GPRASP2, GRB14, GRB2, GRB7, GSK3A, GSK3B, GULP1, HCK, HIC1, HIPK3, HLA-A, HOMER3, HSH2D, HSPG2, HTT, IBTK, IFNAR1, IFNAR2, IGF1R, IKBKB, IKBKE, IL1R1, IL1RAP, IL22RA1, IL23R,
IL2RB, IL6R, IL6ST, IL7R, ILK, INPP5D, INPPL1, IPO11, IQGAP1, IRAK1, IRAK2, IRAK3, IRAK4, IRS1, ITCH, ITGA1, ITGA10, ITGA2, ITGB1, ITGB1BP1, ITGB2, ITGB4, ITK, ITSN1, JAK1,
JAK2, JAK3, JDP2, JUN, JUNB, JUP, KBTBD7, KCNIP3, KCNN3, KDR, KEAP1, KLHL2, KPNA1, KPNA6, KPNB1, LCK, LEPR, LRIG1, LRRK2, LYN, MAGI1, MALT1, MAP2K1, MAP2K2, MAP3K1,
MAP3K11, MAP3K13, MAP3K14, MAP3K3, MAP3K7, MAP4K4, MAPK1, MAPK10, MAPK11, MAPK13, MAPK14, MAPK3, MAPK7, MAPK8, MAPK8IP2, MAPK9, MAPKAPK2, MAPKAPK5, MARK2, MARK3, MATK, MAZ, MCF2, MET, MMP2,
MTOR, MYL6B, MYO7A, NCAM1, NCK1, NCK2, NEDD4, NEDD4L, NFATC2, NFE2L1, NFE2L2, NFKB1, NFKB2, NFKBIA, NFKBIB, NFKBIZ, NIBAN2, NLK, NOTCH1, NPHS1, NUCB1, NUMB, OAT, OCLN, OCRL,
OSBPL10, PAN2, PASK, PDGFRA, PDGFRB, PDPK1, PECAM1, PIK3C3, PIK3CB, PIK3R1, PIK3R2, PIK3R3, PLCG1, PLCG2, PLEKHA7, PLK1, PLXNB1, PLXNB2, PLXNB3, POGZ, PPP2R1B, PPP2R3C, PRKACA, PRKCA, PRKCB,
PRKCD, PRKCE, PRKCG, PRKCH, PRKCI, PRKCQ, PRKCZ, PRKD1, PRKD2, PRKDC, PRKG1, PSG3, PSMD2, PSMD4, PTK2, PTK2B, PTK6, PTPN11, PTPN3, PTPN6, PTPRB, PTPRG, PTPRJ, PTPRK, PTPRM,
PTPRO, PTPRT, PTPRU, RAB11A, RAB14, RAB1A, RAB21, RAB22A, RAB2A, RAB2B, RAB37, RAB5A, RAB5C, RAB7A, RAB8B, RABGAP1, RAC1, RACK1, RAE1, RAF1, RASA1, RASGRP3, RBBP4, RBSN, RELA,
RET, RGS12, RGS3, RHOC, RIC8A, RIN1, RIN2, RIN3, RIPK1, RIPK3, RIT2, RNASEL, ROCK1, RPS6KA1, RPS6KA2, RPS6KA3, RPS6KA4, RPS6KA5, RPS6KB2, RPTOR, RUNX2, S100A1, S100A10, S100A11, S100A2,
S100B, SARM1, SGK1, SH2B1, SH2B2, SH2B3, SH2D1A, SH2D1B, SH2D2A, SH2D3C, SH3BP2, SHB, SHC1, SHC2, SHC3, SHC4, SHD, SHMT2, SLA2, SLC25A12, SLC25A13, SLC4A3, SLK, SMURF1, SOCS1,
SOCS2, SOCS6, SOCS7, SOS1, SP1, SRC, SRI, SRPK1, STAP1, STAP2, STAT1, STAT2, STAT3, STAT4, STAT5A, STAT5B, STAT6, SUZ12, SYK, SYT9, TAGLN2, TBK1, TEC, TGFBR1, TGFBR2,
TIAM1, TICAM2, TIRAP, TLE1, TLN1, TLR3, TLR4, TNIK, TNS1, TNS2, TNS3, TNS4, TP53, TP63, TP73, TRPV1, TRPV2, TSC2, TSSK4, TXK, ULK1, UPF2, VAV1, VAV2, VAV3,
VCAM1, VRK1, VWA8, WASL, WDR1, WDR48, XPO1, YAP1, YES1, YY1, ZAP70, ZBTB33, ZDHHC17, ZFHX3, ZFPM2, ZHX1, ZNF148, ZNF35, ZNF436, ZNF451, ZNF92
